# lymph sac

Organism: Mus musculus
Source: Alliance of Genome Resources curated wild-type expression
Aspect: anatomical structure

Genes expressed here (9):
- Nrp2 (neuropilin 2): (TS21, immunohistochemistry) PMID:34174014
- Ccl21a (C-C motif chemokine ligand 21 (serine)): (TS22, immunohistochemistry) PMID:29877568; (TS19, immunohistochemistry) PMID:29877568; 1 more
- Adgre1 (adhesion G protein-coupled receptor E1): (TS19, immunohistochemistry) PMID:18430230
- Mki67 (antigen identified by monoclonal antibody Ki 67): (TS20, immunohistochemistry) PMID:18430230; (TS21, immunohistochemistry) PMID:18430230; 1 more
- Prox1 (prospero homeobox 1): (TS21, immunohistochemistry) PMID:34174014; (TS19, immunohistochemistry) PMID:24361262; 9 more
- Golim4 (golgi integral membrane protein 4): (TS21, immunohistochemistry) PMID:34174014
- Pdpn (podoplanin): (TS22, immunohistochemistry) PMID:24361262
- Lyve1 (lymphatic vessel endothelial hyaluronan receptor 1): (TS20, immunohistochemistry) PMID:18430230; (TS19, immunohistochemistry) PMID:18430230; 10 more
- Flt4 (FMS-like tyrosine kinase 4): (TS20, immunohistochemistry) PMID:29877568; (TS19, immunohistochemistry) PMID:29877568; 1 more

Further genes annotated to more specific terms (8):
- Adgrf5 (adhesion G protein-coupled receptor F5)
- Angpt2 (angiopoietin 2)
- Calcrl (calcitonin receptor-like)
- Foxo1 (forkhead box O1)
- Gprc5b (G protein-coupled receptor, family C, group 5, member B)
- Pecam1 (platelet/endothelial cell adhesion molecule 1)
- Tek (TEK receptor tyrosine kinase)
- Ubc (ubiquitin C)

Identifier: EMAPA:38036
Parent terms: part of lymphatic system
Child terms with annotated genes: jugular lymph sac (12)
